# ICD10:Q934

Organism: Homo sapiens
Source: DISEASES (Jensen lab), knowledge channel; confidence from 1 to 5

Genes annotated directly (1):
- CTNND2 (catenin delta 2): confidence 5, MedlinePlus
